# MHCC97-H_cell

Organism: Homo sapiens
Source: Enrichr library Jensen TISSUES
Set type: genes or proteins expressed in a tissue or cell type
Resource: http://tissues.jensenlab.org/

Genes (13):
- CDC5L (cell division cycle 5 like)
- HSA-MIR-433-3P
- ADRM1 (ADRM1 26S proteasome ubiquitin receptor)
- U2AF2 (U2 small nuclear RNA auxiliary factor 2)
- CHD3 (chromodomain helicase DNA binding protein 3)
- FOXF2 (forkhead box F2)
- SMNDC1 (survival motor neuron domain containing 1)
- EIF4A3 (eukaryotic translation initiation factor 4A3)
- HSA-MIR-127-3P
- MIR7-3HG (MIR7-3 host gene)
- ARHGEF39 (Rho guanine nucleotide exchange factor 39)
- C5 (complement C5)
- MTDH (metadherin)
